Organism: Homo sapiens
Source: miEAA, NPInter precursor

microRNAs (1):
- hsa-mir-30c-1

microRNA set: CCDC117
